Organism: Homo sapiens
Source: Harmonizome dataset GAD Gene-Disease Associations
Set type: disease
Association: gene-disease associations curated from genetic association studies
Measurement: genetic association by data aggregation from genome-wide association and other genetic association studies

Genes (11):
- EGF (epidermal growth factor)
- EGFR (epidermal growth factor receptor)
- ERCC1 (ERCC excision repair 1, endonuclease non-catalytic subunit)
- ERCC2 (ERCC excision repair 2, TFIIH core complex helicase subunit)
- KRAS (KRas proto-oncogene, GTPase)
- MTHFR (methylenetetrahydrofolate reductase)
- TP53 (tumor protein p53)
- TP73 (tumor protein p73)
- TYMS (thymidylate synthetase)
- VDR (vitamin D receptor)
- XRCC1 (X-ray repair cross complementing 1)

Gene list: rectal neoplasms
